Inward rectifier potassium channel Kir2.1 (KCNJ2)
Therapeutic Target Database, literature-reported target

Gene: KCNJ2
Synonyms: hIRK1; Potassium channel, inwardly rectifying subfamily J member 2; Inward rectifier K(+) channel Kir2.1; IRK1; IRK-1; Cardiac inward rectifier potassium channel
Class: Inward rectifier potassium channel
Function: Inward rectifier potassium channels are characterized by a greater tendency to allow potassium to flow into the cell rather than out of it. Their voltage dependence is regulated by the concentration of extracellular potassium; as external potassium is raised, the voltage range of the channel opening shifts to more positive voltages. The inward rectification is mainly due to the blockage of outward current by internal magnesium. Can be blocked by extracellular barium or cesium. Probably participates in establishing action potential waveform and excitability of neuronal and muscle tissues.

Drugs by highest clinical status
Investigative: oleoyl-CoA (inhibitor (gating inhibitor)); PIP2 (activator)
